Phospholipases a2 (PLA2)
Drosophila melanogaster, FlyBase gene groups

Identifier: FBgg0000619
Parent terms: subgroup of Carboxylic ester hydrolases (CEBH)
Child terms with annotated genes: Phospholipase a2 enzymes - secreted (SPLA2) (7); Phospholipase a2 enzymes - calcium independent (IPLA2) (3)

Phospholipase a2 enzymes - secreted (SPLA2) (7):
CG14507, CG3009, CG30503, CG42237, GIIIspla2, GXIVsPLA2, sPLA2

Phospholipase a2 enzymes - calcium independent (IPLA2) (3):
CG11029, CG7365, iPLA2-VIA
